Organism: Xenopus tropicalis
Source: Alliance of Genome Resources disease annotations
Evidence codes: IEA electronic annotation

Associated genes (2):
- acsl3 (acyl-CoA synthetase long chain family member 3): implicated via orthology, IEA based on Acsl (Dme)
- acsl4 (acyl-CoA synthetase long-chain family member 4): implicated via orthology, IEA based on ACSL4 (Hsa), Acsl (Dme)

Disease: non-syndromic X-linked intellectual disability 63
A non-syndromic X-linked intellectual disability characterized by moderate to severe nonprogressive intellectual disability in males and moderate intellectual disability to normal intelligence in females that has material basis in heterozygous mutation in the ACSL4 gene on chromosome Xq23.
Identifier: DOID:0112050
Synonyms: ACSL4-RELATED CONDITION; ACSL4-related intellectual disability; INTELLECTUAL DISABILITY, X-LINKED 63; MRX63; MRX68; XLID63
Parent terms: is a non-syndromic X-linked intellectual disability; is a X-linked dominant disease
